microRNA set: chromaffin granule membrane (GO:0042584)
Species: Mus musculus
Database: miEAA, GO Annotations indirect mature

microRNAs (6):
mmu-miR-344e-3p, mmu-miR-24-3p, mmu-miR-343, mmu-miR-3473c, mmu-miR-410-3p, mmu-miR-344d-3p
